GO term: determination of genital disc primordium
Species: Drosophila melanogaster
Database: Gene Ontology annotations
Description: Allocation of embryonic cells to the genital imaginal disc founder populations. Early in development at the blastoderm stage, the anlage of the genital disc of both sexes consists of three primordia: the female genital primoridum lcoated anteriorly, the anal primoridum located posteriorly, and the male gential primordium between the two.
Identifier: GO:0035225
Parent terms: is a determination of imaginal disc primordium; part of genital disc development
Aspect: biological process
Evidence codes: IMP mutant phenotype

Genes annotated directly (10):
- abd-A (abdominal A): involved in, IMP PMID:15893978
- Abd-B (Abdominal B): involved in, IMP PMID:15893978
- Egfr (Epidermal growth factor receptor): involved in, IMP PMID:15893978
- pnt (pointed): involved in, IMP PMID:15893978
- ptc (patched): involved in, IMP PMID:15893978
- rho (rhomboid): involved in, IMP PMID:15893978
- S (Star): involved in, IMP PMID:15893978
- sim (single-minded): involved in, IMP PMID:15893978
- spi (spitz): involved in, IMP PMID:15893978
- wg (wingless): involved in, IMP PMID:15893978
